Organism: Danio rerio
Source: ZFIN single-gene phenotypes, by affected structure or process
Aspect: zebrafish anatomy

Genes whose perturbation gives this phenotype (58):
- gpc4 (glypican 4): (mislocalised) gpc4<m119/m119> ZDB-PUB-991102-11
- tm4sf1 (transmembrane 4 L six family member 1): (angioblast cell migration increased linear velocity) tm4sf18<umc201/umc201> ZDB-PUB-190613-12
- kat7b (lysine acetyltransferase 7b): (decreased amount) s843Tg + MO2-kat7b ZDB-PUB-180208-13
- kdrl (kinase insert domain receptor like): (decreased amount) kdrl<y17/y17>; y1Tg ZDB-PUB-160901-3
- supt5h (SPT5 homolog, DSIF elongation factor subunit): (increased amount) supt5h<m806/m806>; y1Tg ZDB-PUB-160816-12; (decreased amount) supt5h<m806/m806>; y1Tg ZDB-PUB-160816-12
- nova2 (NOVA alternative splicing regulator 2): (increased distribution) nova2<uq14bh/uq14bh>; y7Tg ZDB-PUB-190425-6
- hlx1 (H2.0 like homeo box 1): (decreased amount) s843Tg + MO1-hlx1 ZDB-PUB-180808-9; (mitochondrion decreased amount) s843Tg + MO1-hlx1 ZDB-PUB-180808-9; (mitochondrial ATP synthesis coupled electron transport increased process quality) s843Tg + MO1-hlx1 ZDB-PUB-180808-9; 1 more
- notch1b (notch receptor 1b): (decreased amount) notch1b<zf2046/zf2046>; hu4624Tg; nz101Tg ZDB-PUB-170618-20
- slco2b1 (solute carrier organic anion transporter family, member 2B1): (prostaglandin-E synthase activity decreased process quality) bw9Tg/bw9Tg + MO2-slco2b1 ZDB-PUB-220805-4
- mettl3 (methyltransferase like 3): (increased amount) TU + MO1-mettl3 ZDB-PUB-170905-1; (increased amount) jh11Tg; y1Tg + MO1-mettl3 ZDB-PUB-170905-1
- angptl4 (angiopoietin like 4): (apoptotic process increased occurrence) ubs1Tg + MO1-angptl4 ZDB-PUB-161113-13; (apoptotic process increased occurrence) ubs1Tg + MO2-angptl4 ZDB-PUB-161113-13
- dre-mir-130a-1 (microRNA 130a-1): (decreased amount) y1Tg + MO1-dre-mir-130a-1 ZDB-PUB-171213-15
- ifng1 (interferon gamma 1): (cell population proliferation increased rate) la2Tg; s896Tg + MO1-ifng1 ZDB-PUB-141210-5
- adgra2 (adhesion G protein-coupled receptor A2): (filamentous actin decreased accumulation primordial hindbrain channel dorsal region) adgra2<s984/s984>; is4Tg; s982Tg ZDB-PUB-150609-10
- wnt9a (wingless-type MMTV integration site family, member 9A): (increased amount) s843Tg; w141Tg + MO2-wnt9a ZDB-PUB-161103-1
- unm_ws01962tg: (decreased distribution) unm_ws01962tg<ws01962Tg/ws01962Tg> ZDB-PUB-150404-2
- lclat1 (lysocardiolipin acyltransferase 1): (decreased amount) zf528Tg + MO3-lclat1 ZDB-PUB-080414-6
- etsrp (ETS1-related protein): (absent) y1Tg + MO2-etsrp ZDB-PUB-200708-10; (absent) WT + MO1-etsrp + MO2-etsrp ZDB-PUB-170809-11; (decreased distribution) etsrp<s635/s635>; s843Tg ZDB-PUB-130322-7
- dll4 (delta like canonical Notch ligand 4): (cytoplasm spatial pattern) ncv31Tg; ubs4Tg; zf415Tg + MO3-dll4 ZDB-PUB-151121-2
- rap1b (RAP1B, member of RAS oncogene family): (cell-cell junction absent) WT + MO4-rap1b ZDB-PUB-090105-7
- jam3b (junctional adhesion molecule 3b): (circular) jam3b<sa37>; y1Tg ZDB-PUB-191220-3; (decreased amount) jam3b<sa37>; y1Tg ZDB-PUB-191220-3
- acvrl1 (activin A receptor like type 1): (increased amount) pt505Tg; y7Tg + MO3-acvrl1 ZDB-PUB-130729-9
- satb2 (SATB homeobox 2): (RNA metabolic process decreased process quality) satb2<svn1/svn1>; ba2Tg/ba2Tg ZDB-PUB-211022-41; (nucleobase-containing compound metabolic process decreased process quality) satb2<svn1/svn1>; ba2Tg/ba2Tg ZDB-PUB-211022-41
- ilk (integrin linked kinase): (morphology) ilk<hu801/hu801> ZDB-PUB-070806-6
- eng (endoglin): (decreased distribution) WT + MO1-eng ZDB-PUB-190509-3
- bmp10 (bone morphogenetic protein 10): (increased amount) pt505Tg; y7Tg + MO1-bmp10 ZDB-PUB-130729-9
- ada2b (adenosine deaminase 2b): (increased amount) y1Tg/y1Tg + CRISPR1-ada2b + CRISPR2-ada2b ZDB-PUB-240523-11
- kdm1a (lysine demethylase 1a): (increased amount) kdm1a<it627/it627> (AB) ZDB-PUB-151030-7
- lmo2 (LIM domain only 2 (rhombotin-like 1)): (decreased amount) lmo2<zf3558/zf3558> ZDB-PUB-210801-2
- pou3f2b (POU class 3 homeobox 2b): (decreased amount) y1Tg + MO3-pou3f2b ZDB-PUB-170323-19; (decreased amount) y1Tg + MO1-pou3f2b ZDB-PUB-170323-19
- gata1a (GATA binding protein 1a): (decreased amount) s843Tg + MO1-gata1a ZDB-PUB-170126-1; (decreased amount) s843Tg/s843Tg + MO1-gata1a ZDB-PUB-220202-33
- tnfrsf1b (tumor necrosis factor receptor superfamily, member 1B): (decreased amount) s896Tg + MO2-tnfrsf1b ZDB-PUB-161220-10; (apoptotic) y1Tg + MO2-tnfrsf1b ZDB-PUB-120909-5
- gfi1aa (growth factor independent 1A transcription repressor a): (increased amount) gfi1aa<szy5/szy5> ZDB-PUB-220202-16
- tgfb1b (transforming growth factor, beta 1b): (decreased amount) tgfb1b<zf2126/zf2126>; y1Tg ZDB-PUB-170624-8; (decreased amount) tgfb1b<zf2126/zf2126>; s843Tg ZDB-PUB-170624-8
- aplnrb (apelin receptor b): (decreased amount) aplnrb<mu270/+> ZDB-PUB-160602-7; (decreased amount) aplnrb<mu270/mu270> ZDB-PUB-160602-7
- npas4l (neuronal PAS domain protein 4 like): (decreased distribution) npas4l<s5/s5>; s843Tg ZDB-PUB-130322-7; (absent) npas4l<unspecified/unspecified> ZDB-PUB-161224-11; (decreased amount) npas4l<m378> (AB) ZDB-PUB-970228-16
- ifi30a (IFI30 lysosomal thiol reductase a): (reactive oxygen species biosynthetic process increased process quality) AB + MO1-ifi30a ZDB-PUB-210728-14
- hhex (hematopoietically expressed homeobox): (decreased amount) hhex<s722/s722>; nim5Tg; s843Tg ZDB-PUB-180715-2; (decreased amount) hhex<s722/s722> ZDB-PUB-180715-2; (increased amount) hhex<s722/s722> ZDB-PUB-180715-2
- bloc1s2 (biogenesis of lysosomal organelles complex 1 subunit 2): (decreased amount) bloc1s2<ioz8/ioz8> ZDB-PUB-161011-12
- rab5c (RAB5C, member RAS oncogene family): (decreased distribution) WT + MO4-rab5c ZDB-PUB-200422-79; (decreased distribution) jh11Tg/+; y1Tg/+ + MO4-rab5c ZDB-PUB-200422-79
- mib1 (MIB E3 ubiquitin protein ligase 1): (increased amount) mib1<m178/m178>; y7Tg ZDB-PUB-110914-4
- f11r.1 (F11 receptor, tandem duplicate 1): (Notch signaling pathway decreased process quality) um13Tg; um14Tg + MO1-f11r.1 ZDB-PUB-140815-5
- plcg1 (phospholipase C, gamma 1): (decreased amount) plcg1<y13/y13>; y1Tg ZDB-PUB-160901-3
- nckap1l (NCK associated protein 1 like): (decreased amount) nckap1l<lri35/lri35>; um14Tg ZDB-PUB-210320-10
- cep41 (centrosomal protein 41): (decreased amount) s843Tg + MO1-cep41 ZDB-PUB-191231-25
- tbx16 (T-box transcription factor 16): (decreased amount) tbx16<b104/b104> ZDB-PUB-130909-3
- fer (fer tyrosine kinase): (decreased amount) sd2Tg; y7Tg + MO3-fer ZDB-PUB-171124-4
- adgrl2a (adhesion G protein-coupled receptor L2a): (increased amount) adgrl2a<uto63/uto63>; ia49Tg; s843Tg (AB) ZDB-PUB-210929-30; (increased amount) adgrl2a<uto63/uto63>; s843Tg (AB) ZDB-PUB-210929-30; (tight junction structurally discontinuous) adgrl2a<uto63/uto63>; s843Tg (AB) ZDB-PUB-210929-30; 2 more
- tnnt2a (troponin T type 2a (cardiac)): (apoptotic process increased occurrence) ubs1Tg + MO1-tnnt2a ZDB-PUB-161113-13
- tns1b (tensin 1b): (decreased accumulation atrioventricular valve) s843Tg + MO2-tns1b ZDB-PUB-150825-48; (decreased accumulation atrioventricular valve) s843Tg + MO1-tns1b ZDB-PUB-150825-48
- ifngr1 (interferon gamma receptor 1): (cell population proliferation increased rate) la2Tg; s896Tg + MO2-ifngr1 ZDB-PUB-141210-5
- ezh1 (enhancer of zeste 1 polycomb repressive complex 2 subunit): (decreased amount) ezh1<b1394/+>; s843Tg/s843Tg ZDB-PUB-210622-27; (Notch signaling pathway decreased rate of occurrence) ezh1<b1394/+>; s843Tg/s843Tg ZDB-PUB-210622-27; (RNA biosynthetic process decreased rate of occurrence) ezh1<b1394/+>; s843Tg/s843Tg ZDB-PUB-210622-27
- piezo2a (piezo-type mechanosensitive ion channel component 2a): (mechanosensitive monoatomic ion channel activity decreased process quality) y1Tg + MO1-piezo2a ZDB-PUB-200422-37; (cellular response to hydrostatic pressure decreased process quality) y1Tg + MO1-piezo2a ZDB-PUB-200422-37
- krit1 (KRIT1 ankyrin repeat containing): (filamentous actin spatial pattern) krit1<ty219c/ty219c>; s843Tg ZDB-PUB-180722-18; (increased amount) krit1<s234/s234> (TL) ZDB-PUB-070614-17; (increased distribution) krit1<s234/s234> (TL) ZDB-PUB-070614-17; 1 more
- flt4 (fms related receptor tyrosine kinase 4): (decreased amount) flt4<um131/um131> ZDB-PUB-160914-3
- dyrk1aa (dual-specificity tyrosine-(Y)-phosphorylation regulated kinase 1A, a): (increased amount) dyrk1aa<krb1/krb1>; la116Tg ZDB-PUB-190507-7; (decreased amount) dyrk1aa<krb1/krb1>; la116Tg ZDB-PUB-190507-7
- gbf1 (golgi brefeldin A resistant guanine nucleotide exchange factor 1): (increased amount) gbf1<tsu3994/tsu3994>; s843Tg ZDB-PUB-161224-23
- birc2 (baculoviral IAP repeat containing 2): (apoptotic) birc2<s805/s805> ZDB-PUB-090209-1

Further genes annotated to more specific terms (36):
- amot (angiomotin)
- arhgef7b (Rho guanine nucleotide exchange factor 7b)
- cad (carbamoyl-phosphate synthetase 2, aspartate transcarbamylase, and dihydroorotase)
- ccm2 (CCM2 scaffold protein)
- cdh5 (cadherin 5)
- cds2 (CDP-diacylglycerol synthase (phosphatidate cytidylyltransferase) 2)
- cxcr4a (C-X-C motif chemokine receptor 4a)
- dab2 (DAB adaptor protein 2)
- egfl6 (EGF like domain multiple 6)
- egfl7 (EGF like domain multiple 7)
- ets1 (ETS proto-oncogene 1, transcription factor)
- flt1 (fms related receptor tyrosine kinase 1)
- itga2b (integrin subunit alpha 2b)
- med14 (mediator complex subunit 14)
- meis3 (myeloid ecotropic viral integration site 3)
- min
- mir-ntu1
- msna (moesin a)
- mtor (mechanistic target of rapamycin kinase)
- nostrin (nitric oxide synthase trafficking)
- peak1 (pseudopodium-enriched atypical kinase 1)
- plekhg5a (pleckstrin homology domain containing, family G (with RhoGef domain) member 5a)
- prdm16 (PR domain containing 16)
- ptprb (protein tyrosine phosphatase receptor type b)
- raptor
- slc39a5 (solute carrier family 39 member 5)
- snrkb (SNF related kinase b)
- stab1 (stabilin 1)
- stab2 (stabilin 2)
- thsd7aa (thrombospondin, type I, domain containing 7Aa)
- tln1 (talin 1)
- tmem33 (transmembrane protein 33)
- ubiad1 (UbiA prenyltransferase domain containing 1)
- uxt (ubiquitously-expressed, prefoldin-like chaperone)
- vegfaa
- yjefn3 (YjeF N-terminal domain containing 3)

Phenotype: endothelial cell
Identifier: ZFA:0009065
Synonyms: endothelial cells
Parent terms: is a lining cell
Child terms with annotated genes: brain lymphatic endothelial cell (1); blood vessel endothelial cell (43); gut endothelial cell (3)
